abnormal hepatocyte physiology
Mus musculus, Mouse Genome Informatics, Mammalian Phenotype annotations of single-gene genotypes

any functional anomaly of the main structural specialized epithelial cells which normally organize into interconnected plates called lobules

Identifier: MP:0010080
Parent terms: is a abnormal liver physiology
Child terms with annotated genes: increased hepatocyte apoptosis (51); increased hepatocyte proliferation (16); decreased hepatocyte proliferation (27); decreased hepatocyte apoptosis (9)

Genes whose perturbation gives this phenotype (28):
- Bco2 (beta-carotene oxygenase 2): Bco2<tm1Dnp>/Bco2<tm1Dnp> PMID:21106934
- Bub1b (BUB1B, mitotic checkpoint serine/threonine kinase): Bub1b<tm1Jvd>/Bub1b<tm1Jvd> PMID:27374329
- Ccr5 (C-C motif chemokine receptor 5): Ccr5<tm1Kuz>/Ccr5<tm1Kuz> PMID:15944310
- Ces1d (carboxylesterase 1D): Ces1d<tm1Reli>/Ces1d<tm1Reli> PMID:20197051
- Ces1g (carboxylesterase 1G): Ces1g<tm1Reli>/Ces1g<tm1Reli> PMID:22806626
- Clock (clock circadian regulator): Clock<m1Jt>/Clock<m1Jt> PMID:15845877
- Eif6 (eukaryotic translation initiation factor 6): Eif6<tm1Sbif>/Eif6<+> PMID:18784653
- Elovl6 (ELOVL fatty acid elongase 6): Elovl6<Gt(OST222498)Lex>/Elovl6<Gt(OST222498)Lex> PMID:17906635
- Fah (fumarylacetoacetate hydrolase): Fah<tm1Mgo>/Fah<tm1Mgo> PMID:7545495
- Gfer (growth factor, augmenter of liver regeneration): Gfer<tm1(KOMP)Mbp>/Gfer<+> PMID:25977511
- Glmp (glycosylated lysosomal membrane protein): Glmp<Gt(P084H04)Wrst>/Glmp<Gt(P084H04)Wrst> PMID:24487409
- Grn (granulin): Grn<tm1.1Geno>/Grn<tm1.1Geno> PMID:22733568
- Gys2 (glycogen synthase 2): Gys2<tm1.1Arte>/Gys2<+> PMID:23990365; Gys2<tm1.1Arte>/Gys2<tm1.1Arte> PMID:23990365
- Hint2 (histidine triad nucleotide binding protein 2): Hint2<tm1.1Geno>/Hint2<tm1.1Geno> PMID:22961760
- Klf15 (Kruppel-like transcription factor 15): Klf15<tm1Jain>/Klf15<tm1Jain> PMID:17403374
- Lep (leptin): Lep<ob>/Lep<ob> PMID:25621497
- Mrs2 (MRS2 magnesium transporter): Mrs2<em1Muma>/Mrs2<em1Muma> PMID:33035451
- P2ry13 (purinergic receptor P2Y, G-protein coupled 13): P2ry13<tm1Loma>/P2ry13<tm1Loma> PMID:20830789
- Picalm (phosphatidylinositol binding clathrin assembly protein): Picalm<tm1Towa>/Picalm<tm1Towa> PMID:22363754
- Pilra (paired immunoglobin-like type 2 receptor alpha): Pilra<tm1Osb>/Pilra<tm1Osb> PMID:23142774
- Prkab1 (protein kinase, AMP-activated, beta 1 non-catalytic subunit): Prkab1<tm1Eihl>/Prkab1<tm1Eihl> PMID:19892703
- Rragc (Ras-related GTP binding C): Rragc<em1Efe>/Rragc<+> PMID:34260908
- Sgms2 (sphingomyelin synthase 2): Sgms2<tm1Jia>/Sgms2<tm1Jia> PMID:19286635
- Slc13a5 (solute carrier family 13 (sodium-dependent citrate transporter), member 5): Slc13a5<tm1.2Helf>/Slc13a5<tm1.2Helf> PMID:21803289
- Slco1a1 (solute carrier organic anion transporter family, member 1a1): Slco1a1<tm1Dgen>/Slco1a1<tm1Dgen> PMID:21561886
- Slco1a4 (solute carrier organic anion transporter family, member 1a4): Slco1a4<tm1Dgen>/Slco1a4<tm1Dgen> PMID:21561886
- Stab2 (stabilin 2): Stab2<tm1Ami>/Stab2<tm1Ami> PMID:22371575
- Tcf7l2 (transcription factor 7 like 2, T cell specific, HMG box): Tcf7l2<tm1a(EUCOMM)Wtsi>/Tcf7l2<+> PMID:23028378

Further genes annotated to more specific terms (87):
- Ccndbp1 (cyclin D-type binding-protein 1)
- Sumf1 (sulfatase modifying factor 1)
- Sel1l (sel-1 suppressor of lin-12-like (C. elegans))
- Aldh2 (aldehyde dehydrogenase 2, mitochondrial)
- Iqgap2 (IQ motif containing GTPase activating protein 2)
- Faim (Fas apoptotic inhibitory molecule)
- Ctnnb1 (catenin beta 1)
- Moap1 (modulator of apoptosis 1)
- Adamts7 (ADAM metallopeptidase with thrombospondin type 1 motif 7)
- C3 (complement component 3)
- Nr1i2 (nuclear receptor subfamily 1, group I, member 2)
- Trim24 (tripartite motif-containing 24)
- Map2k4 (mitogen-activated protein kinase kinase 4)
- Cbs (cystathionine beta-synthase)
- Ncoa5 (nuclear receptor coactivator 5)
- Igf2 (insulin-like growth factor 2)
- Col1a1 (collagen, type I, alpha 1)
- Tlr4 (toll-like receptor 4)
- Plg (plasminogen)
- Trim27 (tripartite motif-containing 27)
- Mgat3 (mannoside acetylglucosaminyltransferase 3)
- Ifngr1 (interferon gamma receptor 1)
- Ms4a7 (membrane-spanning 4-domains, subfamily A, member 7)
- Epo (erythropoietin)
- Vasn (vasorin)
- Tcra-J (T cell receptor alpha, joining region)
- Sptbn1 (spectrin beta, non-erythrocytic 1)
- Fasl (Fas ligand)
- Nfe2l2 (nuclear factor, erythroid derived 2, like 2)
- Stat1 (signal transducer and activator of transcription 1)
- Rb1cc1 (RB1-inducible coiled-coil 1)
- Nrbf2 (nuclear receptor binding factor 2)
- Hnf1a (HNF1 homeobox A)
- Mrps12 (mitochondrial ribosomal protein S12)
- Slc25a17 (solute carrier family 25 (mitochondrial carrier, peroxisomal membrane protein), member 17)
- Cebpa (CCAAT/enhancer binding protein alpha)
- Slc39a14 (solute carrier family 39 (zinc transporter), member 14)
- Nr1h4 (nuclear receptor subfamily 1, group H, member 4)
- Xbp1 (X-box binding protein 1)
- Sec61a1 (SEC61 translocon subunit alpha 1)
- Ldlr (low density lipoprotein receptor)
- Igfbp1 (insulin-like growth factor binding protein 1)
- Slc20a1 (solute carrier family 20, member 1)
- Krt18 (keratin 18)
- Ccdc134 (coiled-coil domain containing 134)
- Entpd5 (ectonucleoside triphosphate diphosphohydrolase 5)
- Esrp2 (epithelial splicing regulatory protein 2)
- Epor (erythropoietin receptor)
- Clspn (claspin)
- Selenop (selenoprotein P)
- Fas (Fas cell surface death receptor)
- Ikbkb (inhibitor of kappaB kinase beta)
- Mir149 (microRNA 149)
- Dennd1a (DENN domain containing 1A)
- Il10 (interleukin 10)
- Creld2 (cysteine-rich with EGF-like domains 2)
- Timp3 (tissue inhibitor of metalloproteinase 3)
- Cdk5rap3 (CDK5 regulatory subunit associated protein 3)
- fpw
- Tgfbr2 (transforming growth factor, beta receptor II)
- Rgn (regucalcin)
- Jun (Jun proto-oncogene, AP-1 transcription factor subunit)
- Ikbkg (inhibitor of kappaB kinase gamma)
- Rnf139 (ring finger protein 139)
- Rbck1 (RanBP-type and C3HC4-type zinc finger containing 1)
- Rxra (retinoid X receptor alpha)
- Prox1 (prospero homeobox 1)
- Mycn (Mycn proto-oncogene, bHLH transcription factor)
- Cav1 (caveolin 1, caveolae protein)
- Reg2 (regenerating islet-derived 2)
- Ccr2 (C-C motif chemokine receptor 2)
- Gba1 (glucosylceramidase beta 1)
- Polb (polymerase (DNA directed), beta)
- Lepr (leptin receptor)
- Adamts3 (ADAM metallopeptidase with thrombospondin type 1 motif 3)
- Tnip1 (TNFAIP3 interacting protein 1)
- Adar (adenosine deaminase, RNA-specific)
- Sod2 (superoxide dismutase 2, mitochondrial)
- Ncoa6 (nuclear receptor coactivator 6)
- Rela (Rela proto-oncogene, NFKB subunit)
- Cdk2 (cyclin dependent kinase 2)
- Pon3 (paraoxonase 3)
- Dguok (deoxyguanosine kinase)
- Colgalt1 (collagen beta(1-O)galactosyltransferase 1)
- Ercc1 (excision repair cross-complementing rodent repair deficiency, complementation group 1)
- Meis2 (Meis homeobox 2)
- Il6ra (interleukin 6 receptor, alpha)
